# TM4SF19-AS1

Organism: Homo sapiens
Source: Enrichr library lncHUB lncRNA Co-Expression
Set type: genes whose expression correlates most with the named gene across public RNA-seq samples
Resource: https://amp.pharm.mssm.edu/lnchub/

Genes (100):
- FAT2 (FAT atypical cadherin 2)
- SDR9C7 (short chain dehydrogenase/reductase family 9C member 7)
- WDR53 (WD repeat domain 53)
- TENM2 (teneurin transmembrane protein 2)
- PGLYRP4 (peptidoglycan recognition protein 4)
- PERP (p53 apoptosis effector related to PMP22)
- NOD2 (nucleotide binding oligomerization domain containing 2)
- FSCN1 (fascin actin-bundling protein 1)
- KRT6B (keratin 6B)
- SPHK1 (sphingosine kinase 1)
- DEFB103A (defensin beta 103A)
- CLCA2 (chloride channel accessory 2)
- MSANTD3 (Myb/SANT DNA binding domain containing 3)
- TM4SF19-DYNLT2B (TM4SF19-DYNLT2B readthrough (NMD candidate))
- SACK1G (scaffolding CK1 anchoring protein G)
- DSC3 (desmocollin 3)
- FBXO45 (F-box protein 45)
- NIPAL4 (NIPA like domain containing 4)
- DEFB103B (defensin beta 103B)
- CEACAM19 (CEA cell adhesion molecule 19)
- GSDMC (gasdermin C)
- CDH3 (cadherin 3)
- KRT5 (keratin 5)
- LYPD3 (LY6/PLAUR domain containing 3)
- ULBP2 (UL16 binding protein 2)
- FABP5 (fatty acid binding protein 5)
- KRT14 (keratin 14)
- BNC1 (basonuclin zinc finger protein 1)
- KLC3 (kinesin light chain 3)
- SPRR1B (small proline rich protein 1B)
- LGALS7B (galectin 7B)
- FOSL1 (FOS like 1, AP-1 transcription factor subunit)
- TMEM154 (transmembrane protein 154)
- PGLYRP3 (peptidoglycan recognition protein 3)
- DSG3 (desmoglein 3)
- TRPV3 (transient receptor potential cation channel subfamily V member 3)
- RAP2B (RAP2B, member of RAS oncogene family)
- KRT75 (keratin 75)
- TRIM29 (tripartite motif containing 29)
- S100A2 (S100 calcium binding protein A2)
- KCTD11 (potassium channel tetramerization domain containing 11)
- GJB2 (gap junction protein beta 2)
- SFN (stratifin)
- DENND2C (DENN domain containing 2C)
- MEAK7 (MTOR associated protein MEAK7)
- HES2 (hes family bHLH transcription factor 2)
- GJB6 (gap junction protein beta 6)
- SERPINB5 (serpin family B member 5)
- PCYT1A (phosphate cytidylyltransferase 1A, choline)
- AHNAK2 (AHNAK nucleoprotein 2)
- SACK1B (scaffolding CK1 anchoring protein B)
- GJB5 (gap junction protein beta 5)
- KRT6A (keratin 6A)
- KRT6C (keratin 6C)
- KRT3 (keratin 3)
- GNA15 (G protein subunit alpha 15)
- KRTDAP (keratinocyte differentiation associated protein)
- PLA2G4E (phospholipase A2 group IVE)
- BICD2 (BICD cargo adaptor 2)
- PKP1 (plakophilin 1)
- TM4SF19 (transmembrane 4 L six family member 19)
- SLC10A6 (solute carrier family 10 member 6)
- TUBB6 (tubulin beta 6 class V)
- LTB4R2 (leukotriene B4 receptor 2)
- GJB3 (gap junction protein beta 3)
- PPP4R1 (protein phosphatase 4 regulatory subunit 1)
- ADGRF4 (adhesion G protein-coupled receptor F4)
- DUSP7 (dual specificity phosphatase 7)
- IVL (involucrin)
- HTR7 (5-hydroxytryptamine receptor 7)
- DSC2 (desmocollin 2)
- SACK1C (scaffolding CK1 anchoring protein C)
- TUBA4A (tubulin alpha 4a)
- MAPK6 (mitogen-activated protein kinase 6)
- DSP (desmoplakin)
- IPPK (inositol-pentakisphosphate 2-kinase)
- LGALS7 (galectin 7)
- RNASE7 (ribonuclease A family member 7)
- GPR68 (G protein-coupled receptor 68)
- RHOD (ras homolog family member D)
- KRT72 (keratin 72)
- SH2D5 (SH2 domain containing 5)
- IL36RN (interleukin 36 receptor antagonist)
- GM2A (ganglioside GM2 activator)
- IL20RB (interleukin 20 receptor subunit beta)
- KRT16 (keratin 16)
- ALOXE3 (arachidonate epidermal lipoxygenase 3)
- NECTIN1 (nectin cell adhesion molecule 1)
- TYMP (thymidine phosphorylase)
- GPR87 (G protein-coupled receptor 87)
- RAET1L (retinoic acid early transcript 1L)
- IL36G (interleukin 36 gamma)
- LTB4R (leukotriene B4 receptor)
- SOX15 (SRY-box transcription factor 15)
- MICALL1 (MICAL like 1)
- SACK1A (scaffolding CK1 anchoring protein A)
- KRT17 (keratin 17)
- CERS3 (ceramide synthase 3)
- KLK9 (kallikrein related peptidase 9)
- PKP3 (plakophilin 3)
